ASCL1 (achaete-scute family bHLH transcription factor 1)
Homo sapiens, ChIP-Atlas target genes

Method: ChIP-seq peaks within 1 kb of the transcription start site, averaged over public experiments; at most 1,000 genes are listed

Genes ranked by mean peak score (1000):
MRPL34, TMEM184A, DMPK, RIMBP3C, RIMBP3B, KRTAP5-3, SLC25A34, ZNF491, C14orf180, SERPINI1, PDCD10, DLL3, RIMBP3, TP73, DFFB, CEP104, IL17C, QTGAL, DLL1, RNF186, KRTAP5-8, MTRNR2L2, ZMIZ2, NR0B2, EXOC3,
UBL4B, MUC5AC, RNF183, DEAF1, FBP1, SSTR5, CAMK2N1, CDC25B, MTRNR2L8, TMEM80, PRR15L, KRTAP5-7, PIDD1, SULT2B1, REPIN1, NUMBL, RINL, FHL2, KRTAP1-5, KRTAP5-4, KRTAP9-7, KRTAP9-8, KRTAP9-9, KRTAP1-3, ODC1,
DGKB, BEST3, CDK2AP1, KRTAP9-4, KRTAP4-3, KRTAP16-1, CYB5A, LMO2, PTK6, ANXA9, KSR2, POLL, DPCD, KRTAP4-4, KRTAP9-3, AMPD3, TRPV3, KRTAP5-5, FAM178B, HES6, AVIL, KRTAP9-2, LTF, GREB1, KRTAP4-5,
CHD7, MAP1LC3A, KRTAP1-1, KIFC3, ISG20, GMDS, KRTAP4-12, MED15, NIBAN2, SARDH, PAH, ASCL1, DUSP10, ZP3, IER5L, CACHD1, KRTAP9-6, KRTAP4-11, INPP4B, FAM163B, PKN1, KRTAP4-2, PLEKHD1, NPDC1, PPP6R1,
NAA60, LARGE2, UPF3A, TCF4, RIN2, CXCR5, AVPR1B, ENTPD8, RGPD2, RGPD1, FAM240C, PSCA, RETNLB, ARHGAP22, C1QA, BICDL2, KRTAP9-1, KRTAP4-1, TXNDC12, MFHAS1, BTF3L4, ADGRG1, CALCA, MSH2, HSP90AB1,
KRTAP4-6, SEC11C, BCAR1, ZNF20, DYNC2I1, ZNF488, NPPA, LOC100996750, KRTAP4-7, C1QTNF1, ZMYM4, PCDH1, PITPNM2, GCA, CLIC4, STK33, RGS2, CBFA2T3, SNX31, CBX5, GNB3, PSMD8, GRK1, C12orf42, CNKSR3,
STPG1, NIPAL3, LCN15, ATG4D, ZFHX2, SMIM23, KRTAP5-11, P2RX6, FOXN2, RNF19A, SLC45A4, TRPM1, CLK3, SCN7A, KRTAP4-9, CLTCL1, ZNG1E, MAB21L4, TNFSF15, EHBP1, TUFT1, ANKRD18A, FAM174A, REXO5, ERI2,
ADCK5, LOC107986453, KRTAP4-8, KLF7, ZNG1C, DAXX, GSDMA, ZACN, PAX9, E2F1, PLCB4, SCAF11, PDGFRL, ZNF451, KRTAP5-2, SNAI1, PROSER1, NHLRC3, BIRC3, NAALADL1, CREBL2, SLC5A1, TLCD1, RUFY4, EPHX1,
EHF, OGDH, ZNG1F, ASTL, FRMPD1, NBEAL1, SCML1, ZNF835, CHD3, ZCCHC3, KRTAP12-2, TNK2, GLCCI1, KRTAP10-1, PLCH2, SLF2, COX5A, RBL1, DLL4, ZNF205, MMP26, HAUS8, AK7, ACAD9, TMEM259,
COPS7A, TOPBP1, TF, TRPA1, FICD, STAB1, ERLN, SERINC4, LZTS2, HYPK, TAF3, GOLPH3, NUF2, DNAJB13, GALR3, HEPACAM2, NDST1, FAM110A, CPM, RAD9A, KRT8, DTX2, VPS26C, SMIM5, LONRF3,
MGAT4B, UBXN2B, KRTAP10-6, LAPTM4B, BAIAP3, ATP1B1, CORO2A, NOMO2, WRAP73, PTPRD, CCDC30, MTMR1, SLC38A8, DCLRE1B, AP4B1, OTUB1, MDC1, GRIP1, UBC, PTH2R, IQSEC1, IRAK1BP1, CRTC1, YARS2, DIPK1B,
SYTL1, SPAG8, SPECC1, PIP4P2, MC4R, ACOT7, RNF11, PHLPP1, ASB8, RPS29, LRR1, DPP3, NTAN1, TFF3, MAP1A, ARK2N, MRPS26, CAAP1, HOOK1, NOMO3, NDUFAF3, DALRD3, RASIP1, ZNF580, CLTC,
TMEM39B, CA9, TMEM182, TEF, SLC67A2, PRMT6, DDR1, CEL, TRMT61B, EXD2, DYRK2, ICMT, GGCX, SNX16, OVOL2, PNMA8B, ZMYND8, DCDC2B, CLDN3, KANK2, SULT1A1, RORC, GRB7, RBM18, MRRF,
DHH, ZNF324B, ICA1, KRTAP3-1, CCDC88A, ID1, ZBTB2, NCALD, SLC25A51, TMC4, LRRC26, SKIC2, NELFE, TFAP4, PPP1R17, ZFYVE28, CFAP99, CCDC33, FAM131A, ZNF337, MYT1, CRB1, VAMP1, CASTOR2, H4C2,
HMHB1, FADD, SYNGR3, TSNARE1, PLEKHJ1, BMP8B, NEK2, CEP41, SH3GL2, ATP6V1C2, KRTAP10-12, DNAJC6, PTK2B, FBXO10, DLG1, SERTAD3, KLHL33, SBNO2, BCO1, CAPRIN2, TMED4, PPP1R18, CNPY1, KRTAP5-10, TPCN1,
DRC10, FSCN2, GINS2, DEPP1, ASRGL1, BRSK2, MAFA, ZBTB18, SLC17A5, KRTAP10-7, RPA3, TMCC2, USP48, NDUFB7, EBAG9, SEMA4B, PPFIBP1, LRRIQ4, ADORA2A, UCHL5, RO60, GARIN5A, EMC10, ARNT, KCNK16,
MAP6D1, PICK1, NPEPPS, ARL4A, TSTD1, IGFALS, LRRC8D, TOGARAM1, KLHL28, HECTD3, KRTAP5-9, EFR3B, SRP9, PC, TGFBRAP1, TPST1, UBE2D3, WEE2, MAP1S, ANKRD12, ALDH3B1, ERBB3, FAAH2, TECPR2, CINP,
SCAI, KCNH2, SSX2IP, MBD3, TMEM177, PSMD3, YJU2, MARK2, GRN, MCF2L2, TRIM62, JADE1, ZNG1B, YPEL5, LRRC8B, FBXO15, LY6L, LIG4, SLC44A2, OPRL1, LKAAEAR1, ELAVL2, HCN2, FIG4, AK9,
TRAPPC9, RNF138, IFT70B, SVIP, KDF1, CRYM, ANKRD18B, SPDYE14, SPDYE10, GGT5, TFDP2, TIMM44, KRT3, KCNF1, MARCHF6, GPR137, TSPEAR, DNAJC18, AKIRIN1, CYRIB, PVALB, KRTAP10-4, ARL2, RIMBP2, TCP11X2,
TCP11X1, GPR39, CCDC50, SLC38A1, STXBP5, TPM1, HYAL2, PICALM, TTLL7, RGS9, NTRK1, LOC100996413, ZNF737, PRR36, OBSL1, MPRIP, INHA, TRA2B, SMIM35, DDX11, TMCC1, PEX5, GSE1, RGL3, MTIF3,
FUT1, ACY1, SUPT5H, SMTN, AR, LRRC43, ZNF195, KLK12, CCDC149, RIN1, LRRC14B, PLA2G4D, RAB18, PAXBP1, TXNRD2, SLC37A3, ARMC8, MVP, IGFN1, DCAF5, RNF38, KRTAP10-5, GRHL3, BUD13, NOXO1,
CAMTA1, NAGLU, MICAL1, KRT83, GOLPH3L, DNALI1, PHLPP2, KCNIP2, SMARCD2, LDB3, FGD4, SETDB2, CAB39L, AKR1A1, CLDN7, STRBP, MADD, MGST3, HNRNPD, KRTAP10-11, TMEM125, FABP7, SOCS5, TJP3, MAPK8IP3,
SAXO1, MFSD12, IQCH, AAGAB, IQCB1, EAF2, CDH7, PIWIL1, NSG2, GTF2H2C, DMAP1, C11orf52, PPP2R2B, CCDC15, BRD4, TP53BP1, KYAT1, PTOV1, ABCB9, WDR5B, KCNN3, SMAP1, SIRT6, ANKRD24, SMIM14,
MOB4, CHRNA1, DMXL1, TMEM87B, PLEKHB1, CCDC110, CLSPN, PDIA6, EIF4H, ZNG1A, AIFM2, XRCC2, GOLGA1, FAF1, LRRIQ3, FPGT-TNNI3K, FPGT, FITM1, TCAP, ASMTL, ADCY7, KRTAP12-4, GADD45G, NUDT17, ZNF367,
TTC13, DNAI2, CDK5R2, USP38, MYO7B, ZNF26, TUBB4B, SGTA, CLCNKB, ZNF331, TP53I3, GPR37L1, ERCC1, UBA6, LRBA, ZC3H12A, ACOX3, SLC35E2B, NAB1, PWWP2A, PPP1R15B, ZNF136, STRADA, DNAJC1, PPP1R3D,
FAM217B, FBXO42, PLK3, BEST1, RHOJ, KRT80, DDX19B, FYN, GPR148, SIRT4, ASPH, WIZ, SH3GLB1, RER1, MORN1, TMEM101, PCDHGC5, MDK, GTF2H2, CAPN1, AGPAT3, AARS2, KLHDC7A, RRAGC, HMSD,
MMP28, CCNL1, ERAP1, KANSL1L, RFX1, CYP4F11, C6orf89, TDP2, OMA1, DAB1, ACOT13, TMPRSS3, FRMD5, SCRN3, CIRSR, RRP1B, HSF2BP, TCIRG1, F2RL3, AKT2, USP14, CYC1, PRADC1, MTRNR2L9, GPD1,
ELMO2, CCT7, TACC2, RBPJ, GRB2, NEB, GLIS2, GTF2H2C_2, SYT17, ZDHHC22, RBM4B, MVK, SLC27A2, DIP2C-AS1, TM7SF2, EXD1, CHP1, C15orf62, SDR42E1, VPS26B, RUNDC1, PTGES3L-AARSD1, PTGES3L, NCAPD3, MKLN1,
FCGRT, FAM111B, MAP3K12, THBS3, ATXN2L, TRIM8, NFATC3, SPTB, LRP2BP, CELF3, ANKRD37, ZNF559-ZNF177, ZNF559, NDUFS6, ZC2HC1C, RAPGEFL1, LYPD5, KRTAP10-9, ACYP1, ZBED10P, ATP2B1, CHMP4C, PRKDC, DUSP26, NAPRT,
CYP2W1, TRIT1, OSGIN1, MRPS17, CALML3, L3HYPDH, JKAMP, RUNX1T1, RGS8, DNASE2, DSTN, BFSP1, SNX17, EIF2B4, ACTL7A, POT1, KRTAP12-1, IL21R, PIGX, CEP19, YIF1A, TMEM123, GAS2L3, TXNDC9, EIF5B,
PPP4R3B, PCDH12, MYO18A, WARS2, DNASE1L2, TRAM1, SFXN5, MORN3, CSRNP2, SPATC1L, AP3D1, OSBPL7, ERICH3, AFF4, UROC1, TRMT44, SPON2, CRKL, CIMIP1, TTC7A, MCFD2, CRYBB2, CCNP, ANO9, SYNRG,
CIMAP3, EDN2, PTPN23, HSH2D, AJM1, TSGA10, EDF1, C2orf15, ME3, KMT5C, POMT1, MYCL, SLC39A9, ERH, BATF2, GGT7, ACER2, WDR26, HLCS, ST8SIA5, COPZ1, GPR146, TMEM106C, RORA, RDH5,
ELAVL3, TJP2, PHGR1, KIF16B, ABHD12, SCO2, TNFRSF25, TAS1R3, SERPINF1, LRRC17, ATP6V0B, TMPRSS6, SLC25A19, NALCN, AARS1, PPP4R3A, NMNAT3, ZNF740, CSAD, CORO1C, BRI3, TRMU, SHD, TRIM32, E2F3,
ASTN2, APOL2, PPIL2, MCL1, FAM3B, TAMALIN, ZNF511, TUBGCP2, VSIR, PPP3CA, NOL4, NAP1L1, FOLR1, CAPN7, ABCA7, ZPR1, TMEM62, SYVN1, SFT2D2, NOMO1, NCOA1, MGRN1, TRPM2, MTRNR2L10, MOCOS,
GNG8, CYSLTR2, ANAPC10, ABCE1, PLD5, F11R, SEC22B, PTPN6, FOXI1, ZBTB4, STAM, SLFN5, POLR2A, GPR150, FAM53C, CDC25C, ZNHIT2, SKIL, HNRNPLL, FOXRED2, CEP85L, TMEM184C, BAIAP2, ACSM5, TMEM191C,
GAN, CLK1, RBM34, PHF8, TEP1, CHCHD2, TMEM198, SLC2A8, MAD2L2, CHPF, MRPL38, RUNX2, FBXL14, ACAP2, PDE8A, C8orf74, HPSE, ATG16L2, USP19, TBCC, BICRAL, ABR, MYO5B, SAMHD1, RPUSD4,
ROCK1, SIRAL1, CACUL1, ATL3, SRMS, DIXDC1, BCL2L1, ASPDH, TNNT2, RXFP4, MED4, RHOC, PLCD4, PBRM1, MRFAP1L1, GNL3, USP54, TSC22D4, EPCAM, API5, ZNF70, ZFP69, SH3BGRL3, WIPI1, GSPT1,
FBXO40, CLTB, ZFHX3, SSH2, PEX5L, PARP16, NDRG2, ELMOD1, EFCAB5, EHBP1L1, CYP1B1, TNIP2, PDIA5, DDIT4, C9orf72, SLC43A3, CMSS1, CIMIP2C, DBH, CHIA, ATP6V0E2, PTMA, DYRK1B, RPGRIP1L, KIF6,
FTO, PATJ, SLC44A1, TMED2, OTUD4, FBLIM1, BSCL2, ATP6V0A2, VPS35L, SPATA9, RHOBTB3, TCN2, RIMS2, RAB26, PES1, TMEM14B, RASAL1, CCDC89, UBE2L3, HYOU1, ENAH, TGDS, SAMD8, MANSC4, KLHL42,
MICOS13, HSD11B1L, FUBP3, DACT3, MAPRE2, GCNT2, CKM, PCIF1, HMGN2, CALML6, PIRT, ACTN2, TMEM131L, MRPL12, LRP11, LFNG, FNDC5, CHLSN, CD2AP, PEG3, GDPD2, APBA2, UXS1, NSUN5, MARCHF2
